Set: TG(15:0/18:0/18:3(9Z,12Z,15Z))[iso6]
Species: Homo sapiens
Database: Harmonizome dataset HMDB Metabolites of Enzymes
Link: http://www.hmdb.ca/metabolites/HMDB11704
Set type: metabolite
Association: protein-metabolite associations by manual literature curation
Measurement: association by literature curation

Genes (26):
- CES1 (carboxylesterase 1)
- LIPG (lipase G, endothelial type)
- LIPF (lipase F, gastric type)
- PNLIP (pancreatic lipase)
- GPAT3 (glycerol-3-phosphate acyltransferase 3)
- PNPLA4 (patatin like domain 4, phospholipase and triacylglycerol lipase)
- CEL (carboxyl ester lipase)
- PNPLA2 (patatin like domain 2, triacylglycerol lipase)
- APOC2 (apolipoprotein C2)
- MOGAT3 (monoacylglycerol O-acyltransferase 3)
- LIPC (lipase C, hepatic type)
- P4HB (prolyl 4-hydroxylase subunit beta)
- MTTP (microsomal triglyceride transfer protein)
- DGAT1 (diacylglycerol O-acyltransferase 1)
- MOGAT1 (monoacylglycerol O-acyltransferase 1)
- DGAT2 (diacylglycerol O-acyltransferase 2)
- LPL (lipoprotein lipase)
- PNPLA3 (patatin like domain 3, 1-acylglycerol-3-phosphate O-acyltransferase)
- MOGAT2 (monoacylglycerol O-acyltransferase 2)
- PNLIPRP1 (pancreatic lipase related protein 1)
- PLIN4 (perilipin 4)
- PNLIPRP2 (pancreatic lipase related protein 2 (gene/pseudogene))
- PNLIPRP3 (pancreatic lipase related protein 3)
- PLB1 (phospholipase B1)
- LIPE (lipase E, hormone sensitive type)
- MGLL (monoglyceride lipase)
